Organism: Homo sapiens
Source: Rat Genome Database disease ontology annotations
Evidence codes: EXP inferred from experiment

Genes annotated directly (1):
- SLC10A2 (solute carrier family 10 member 2): EXP from CTD

Further genes annotated to more specific terms (1):
SLC51B

Disease: Primary Bile Acid Malabsorption
Identifier: DOID:9003880
Synonyms: PBAM
Parent terms: is a diarrhea; is a Steatorrhea
Child terms with annotated genes: Primary Bile Acid Malabsorption 2 (1); Primary Bile Acid Malabsorption 1 (1)
